P2RY13 (Homo sapiens): relations recorded in MSigDB transcription factor motif sets

P2RY13 has its expression controlled by CEBPB; IRF8; STAT4.